Disease: aortic valve disease
Species: Homo sapiens
Database: Rat Genome Database disease ontology annotations
Description: A heart valve disease that is located in the aortic valve.
Identifier: DOID:62
Synonyms: aortic heart disease; aortic valve disorder; aortic valvular heart disease; aortic valvular heart disorder
Parent terms: is a heart valve disease; is a aortic disease
Child terms with annotated genes: bicuspid aortic valve disease (59); aortic valve stenosis (306); aortic valve insufficiency (22)
Further genes annotated only to more specific terms: 344
Evidence codes: HEP high-throughput expression pattern; IAGP association of genotype and phenotype; ISS sequence or structural similarity

Genes annotated directly (3):
- GATA5 (GATA binding protein 5): IAGP from ClinVar PMID:25741868
- GPX3 (glutathione peroxidase 3): HEP PMID:32674273
- NOTCH1 (notch receptor 1): IAGP from ClinVar PMID:15472075; IAGP from ClinVar PMID:18593716; IAGP from ClinVar PMID:25326637; 1 more

Genes annotated directly: ISS from MouseDO (6):
- ADAMTS19 (ADAM metallopeptidase with thrombospondin type 1 motif 19)
- EGFR (epidermal growth factor receptor)
- ELN (elastin)
- HEY2 (hes related family bHLH transcription factor with YRPW motif 2)
- NOS3 (nitric oxide synthase 3)
- RBPJ (recombination signal binding protein for immunoglobulin kappa J region)
